Pcv3 neuroblast
Drosophila melanogaster, Alliance of Genome Resources curated wild-type expression

Neuroblast 3 of the central ventral protocerebrum.

Identifier: FBbt:00005895
Parent terms: is a ventral central protocerebral neuroblast

Genes expressed here (1):
- tll (tailless): (embryonic stage 10, in situ reporter) PMID:12835380; (embryonic stage 11, in situ reporter) PMID:12835380; 1 more
